Organism: Homo sapiens
Source: miEAA, GO Annotations indirect mature

microRNAs (4):
- hsa-miR-21-5p
- hsa-miR-199a-5p
- hsa-miR-335-5p
- hsa-let-7a-5p

microRNA set: regulation of dendritic cell dendrite assembly (GO:2000547)
